Organism: Homo sapiens
Source: Enrichr library GO Biological Process 2026
Set type: genes annotated to a Gene Ontology biological process
Resource: http://www.geneontology.org/

Genes (9):
- C3 (complement C3)
- C5 (complement C5)
- CFB (complement factor B)
- CFD (complement factor D)
- CFH (complement factor H)
- CFHR5 (complement factor H related 5)
- CR1 (complement C3b/C4b receptor 1 (Knops blood group))
- CR2 (complement C3d receptor 2)
- MASP1 (MBL associated serine protease 1)

Gene list: Complement Activation, Alternative Pathway (GO:0006957)
